# integrin alphav-beta5 complex

Organism: Canis lupus familiaris
Source: Gene Ontology annotations
Aspect: cellular component
Evidence codes: IEA electronic annotation

An integrin complex that comprises one alphav subunit and one beta5 subunit.

Genes annotated directly (2):
- ITGAV (integrin subunit alpha V): part of, IEA
- ITGB5 (integrin subunit beta 5): part of, IEA

Identifier: GO:0034684
Synonyms: alphav-beta5 integrin complex
Parent terms: is a integrin complex
